ubiquinone metabolic process
Sus scrofa, Gene Ontology annotations

The chemical reactions and pathways involving ubiquinone, a lipid-soluble electron-transporting coenzyme.

Identifier: GO:0006743
Synonyms: coenzyme Q metabolic process; coenzyme Q metabolism; ubiquinone metabolism
Parent terms: is a quinone metabolic process
Child terms with annotated genes: ubiquinone biosynthetic process (12)
Aspect: biological process
Evidence codes: IEA electronic annotation

Genes annotated directly (1):
- AIFM2 (AIF family member 2): involved in, IEA

Further genes annotated to more specific terms (12):
- COQ2 (coenzyme Q2, polyprenyltransferase)
- COQ3 (coenzyme Q3, methyltransferase)
- COQ4 (coenzyme Q4)
- COQ5 (coenzyme Q5, methyltransferase)
- COQ6 (coenzyme Q6, monooxygenase)
- COQ7 (coenzyme Q7, hydroxylase)
- COQ8A (coenzyme Q8A)
- COQ8B (coenzyme Q8B)
- COQ9 (coenzyme Q9)
- PDSS1 (decaprenyl diphosphate synthase subunit 1)
- RTN4IP1 (reticulon 4 interacting protein 1)
- UBIAD1 (UbiA prenyltransferase domain containing 1)
